DGIdb Drug Targets 2026
Organism: Homo sapiens
Source: Harmonizome
Sets of proteins targeted by drugs by data aggregation

KCNJ1 (MK-8153)
IL17A (ANTI-IL17A MONOCLONAL ANTIBODY CJM112)
TNFRSF8 (BRENTUXIMAB)
DDR1 (MAB PRTH-101)
OPRD1, OPRK1, OPRM1 (UFP-512)
MET (GALLOCATECHIN GALLATE)
MC4R (SETMELANOTIDE ACETATE)
NPBWR2, NPBWR1 (NEUROPEPTIDE W-30)
LSS (COMPOUND 9 [PMID: 22533316])
HRH1, CHRM1 (BUCLIZINE)
TSHR ([125I]TSH (HUMAN))
EHMT2 (HYPOTAURINE; An aminosulfinic acid comprising ethylamine having the sulfo group at the 2-position. (Chemical Entities of Biological Interest Ontology, CHEBI_16668))
NLRP3 (ORIDONIN DERIVATIVE 32 [PMID: 38751194])
MS4A1, CD19 (ANTI-CD20 CAR T CELLS PREPARATION)
YES1 (GSK-718429A)
NFE2L2 (METHYL ALCOHOL)
NFE2L2 (E232)
TUB (BMS-184476)
CAMK2D, MELK, MKNK2, FLT3 (MELK-TI)
GRM5 (COMPOUND 53 [PMID: 23434029])
FGF2, MMP9, MMP2, VEGFA (SHARK CARTILAGE EXTRACT AE-941)
NPFFR2, NPFFR1 (COMPOUND 8B [PMID: 38522114])
PLG, PLAT (6-AMINOCAPROIC ACID)
PTPN1 (FLUORESCEIN DIPHOSPHATE)
CHEK1, CDK2 (MK-8776)
CMA1, CTSG (JNJ-10311795)
PDE4C, PDE4A, PDE4B, PDE4D (MK-0359)
CYP2D6, CYP3A4 (PROADIFEN)
PTGS1, DHFR, PTGS2, PTGER2, HSD17B10, NFE2L2 (DIFLUNISAL; An organofluorine compound comprising salicylic acid having a 2,4-difluorophenyl group at the 5-position. (Chemical Entities of Biological Interest Ontology, CHEBI_39669))
CXCR2 ([125I]CXCL1 (HUMAN))
